# KASUMI-1

Organism: Homo sapiens
Source: Harmonizome dataset GDSC Cell Line Gene Expression Profiles
Set type: cell line
Association: gene-cell line associations by differential expression of gene across cell lines
Measurement: gene expression by microarray

Human acute myelocytic leukemia cell line; derived from the peripheral blood of a 7-year-old japanese boy with acute myelocytic leukemia in relapse after bone marrow transplantation. (BRENDA Tissue and Enzyme Source Ontology, BTO_0004136)

High expression (206):
TRH, VSIG4, TIAL1, CSF3R, SDCCAG8, MPO, DNAJA2, RUNX1T1, MACROH2A1, XPNPEP1, SRP72, P2RY13, SLC25A3, PAICS, PRTN3, CD34, CLEC5A, TAOK3, KIT, PPIP5K2, GFI1, HSD17B11, APBB1IP, ZFP36L2, UPF2,
QTGAL, CNTRL, TENT5A, EIF3A, MAN2A2, EMILIN2, PCYOX1L, GMFG, FRAT1, TBX1, PDSS1, SGK3, PARP8, LYL1, NPM3, HSPA14, TSPOAP1, ERLIN1, MMS19, ELANE, RSAD1, SERPINB1, CPSF1, NFYA, CFD,
METTL8, DDX50, SUV39H2, RPS27A, RGS10, SRD5A3, CUTC, DCUN1D4, LRRC3, EIF3D, MAPKAPK3, POLR2B, AZU1, LRPPRC, LMO2, ICAM4, PHF7, FLI1, RANBP2, SEC31B, CLEC11A, NAP1L1, MYC, LARP4B, FCGR1A,
TMEM94, ADSL, PTPN7, ETV6, DLEU2, NCOA4, GNPTAB, IMPDH2, DISC1, ZBED4, CAT, PCNX1, RNASE2, DENND3, OPHN1, POLG2, PIK3R1, CFP, MFSD1, SYNGR1, NR2C2, MANBA, SORL1, PCF11, FKBP4,
CACNB4, GDI2, BMP2K, HYAL3, MATK, MTPAP, SH3BGRL, EAF2, TRIM13, RPIA, CEBPE, TSKS, ANAPC5, MLC1, NOL8, TLR2, VAMP8, CTSG, YTHDC2, CD244, SPI1, UROS, ATP5F1C, LYST, RNASE3,
SFPQ, SLC15A2, RPS25, TGM5, TMEM165, HHEX, PSMG1, LILRA2, IRAK3, TM7SF3, ZBTB44, MYOZ3, HMGN1, TBXA2R, QARS, SYNCRIP, DDN, SRSF2, ERG, RPL38, ZYX, BST1, MLLT10, HINT1, PHF10,
GYPC, NETO2, ALAS1, DNAJC9, EIF4EBP2, LAIR1, DEAF1, PTPRE, OLA1, PPP3CB, USP24, ATP5F1A, GALNT1, CEP170, MAN2B1, CYRIB, GPN3, RET, CCNI, SHOC2, BTF3, VDAC2, CD4, TRIM24, TRPM6,
ATXN7, FUT4, ABRAXAS2, IPCEF1, WAPL, EGFL7, ADA2, SPAM1, SIGLEC5, WDR37, BTK, CHD1L, PTDSS1, CDC23, MYO15B, CD69, MS4A3, GRIK5, STAR, UBE2E1, EIF3L, LMNB1, KLF1, DCLRE1C, CD93,
HMGN5, FRAT2, HSPA8, NOD1, HOXA7, USP15

Low expression (257):
RMND5B, VPS39, GNB5, NCOR1, TRIM62, AHI1, PSG9, ORMDL2, MPRIP, TP53BP1, CIDEC, COPS8, FER1L4, STUB1, NOVA1, TMEM53, SOX13, VAMP2, SPEG, MORC4, STXBP1, TTC12, GFPT1, SLC2A8, PI4K2A,
CDRT4, PPP1R11, FAM50B, CREB3, MEAK7, GARRE1, NDUFAF1, TPST1, CDIPT, LCMT2, ITGB5, PCGF2, FOLH1, SIPA1L1, PFKM, DHRS2, ARHGEF11, LAMA2, ELOB, KLHL27, PCDH9, GEM, CADM4, ANTXR1, OSBPL11,
GLB1L, SYNE2, RBMS3, RNF167, H2BC5, MKLN1, PPP1R13B, GCLM, HHLA1, CREBBP, PPARD, ATP6V1D, ZNF20, OPTN, PCCA, CKAP4, RPAP1, DYNC2H1, AAMP, LRP1B, TGFA, RGS3, ACTL7A, LECT2, HIF3A,
ERCC4, MRPS34, SORBS3, ZNF688, CHPF, ZNF350, MYBPC1, OXTR, CDC42BPA, CUEDC1, CD2BP2, IFT56, PPP1R13L, DNAJB2, CLCN3, TFE3, SNTB2, GMPPA, ADIPOQ, OR6A2, MFGE8, HOXC4, METRN, TLN2, ARNT,
MTCL1, EMC6, C1GALT1C1, CORO2A, ACBD3, HOXD1, NOP10, LGMN, PERP, CTNND1, MAPK11, POMP, MMUT, FZD1, ATP6V0A1, IFIT5, GNL1, B3GNT4, KIF13A, BAIAP3, RAB11FIP3, PYCR1, PLXNC1, THAP10, NKX2-8,
RNF25, TMEM47, DOCK1, RHBDF1, KLF4, OGG1, MOCOS, COQ7, ARL4C, WDR45, SNPH, LANCL1, SGCE, THG1L, PAK4, PHF14, NSUN3, PRKCE, MIPEP, COL7A1, TNS3, TMC7, SH3BP5, PBX3, CDR2,
H2BC4, IGFBP6, GULP1, ARHGAP5, ZNF263, H2BC10, MAGEA5P, DST, IL13, CNTNAP1, ARMC9, SLC17A1, LIMA1, ZCWPW1, TMEM121, CARMIL1, CLEC1A, PTPN3, GLCE, GPKOW, PRRG1, ADM, KLRC4, BDNF, MRPL28,
ZNF239, TVP23B, GRB10, TNFRSF12A, MAPRE1, PEF1, RPE65, FMO4, PPP2R3A, TSHR, EXPH5, TEAD1, LGR4, AKR1C2, IQSEC2, APOL1, RMDN3, OR10H3, ZFR2, LRRC31, FLOT1, NDEL1, GLI3, ACTG2, IMPDH1,
VWA5A, GDI1, H2BC21, TSC22D2, NAP1L2, TLR5, GPX3, MYCNOS, HMOX1, DPYSL2, RAB11FIP5, PPP1R7, PKIG, KRT10, HAGH, GABARAP, STAM2, PIP, H2BC6, LIF, PEMT, ABCA3, NFKBIL1, FTH1P5, GLT8D2,
LHFPL2, CALCB, HEMK2, BGLAP, PPP1R26, SYNM, ANGPTL2, CREBL2, LIMK1, TYRO3, RAVER2, HAP1, MARF1, ANK1, B3GALT5, TMPRSS3, PITPNA, KIRREL1, CAMSAP2, LAMC1, PPP4C, CD84, FTH1, BMPR1A, TRIM25,
ZBTB20, FRMD4B, RBCK1, H2BC12, CASQ2, TMEM11, CRB1
